Organism: Rattus norvegicus
Source: Gene Ontology annotations
Aspect: biological process
Evidence codes: IBA biological aspect of ancestor

Genes annotated directly (1):
- Slc25a10 (solute carrier family 25 member 10): involved in, IBA

GO term: thiosulfate transport
The directed movement of thiosulfate into, out of or within a cell, or between cells, by means of some agent such as a transporter or pore.
Identifier: GO:0015709
Synonyms: thiosulphate transport
Parent terms: is a inorganic anion transport; is a sulfur compound transport
